Pathway: betaxolol pharmacodynamics pathway
Species: Rattus norvegicus
Database: Rat Genome Database Pathway Ontology annotations
Description: The pathway of betaxolol-target interaction and of the biochemical or physiological responses to drug. The drug is a selective antagonist of beta adrenergic type 1 receptor used in the treatment of hypertension and glaucoma. Genetic variations can cause differences in the response of the organism to the drug.
Identifier: PW:0002162
Parent terms: is a betaxolol drug pathway
Evidence codes: ISO sequence orthology

Genes annotated directly: ISO from SMPDB (59):
Abcc8 Abcc9 Adrb1 Agtr1a Atp1a1 Atp1a2 Atp1a3 Atp1a4 Atp1b1 Atp1b2 Atp1b3 Atp1b4 Atp2a2 Cacna1c Cacna1g Cacna1h Cacna2d2 Cacnb1 Calm1 Chrm2 Dlg1 Fxyd2 Hcn4 Itpr1 Kcna5
Kcnd3 Kcne1 Kcne2 Kcnh2 Kcnip2 Kcnj11 Kcnj2 Kcnj3 Kcnj4 Kcnj5 Kcnj8 Kcnk1 Kcnq1 Mylk Plcb1 Pln Prkaca Prkar1a Ryr2 Scn5a Slc8a1 Snta1 Sntb1 Sntb2 Tnnc1
Tnnc2 Tnni1 Tnni2 Tnni3 Tnnt1 Tnnt2 Tnnt3 Tpm1 Tpm2
